kinetochore assembly
Homo sapiens, Harmonizome dataset GO Biological Process Annotations 2025

The aggregation, arrangement and bonding together of a set of components to form the kinetochore, a multisubunit complex that is located at the centromeric region of DNA and provides an attachment point for the spindle microtubules. (Gene Ontology, GO_0051382)

Link: http://amigo.geneontology.org/amigo/term/GO:0051382
Set type: biological process
Association: gene-biological process associations from curated gene annotations
Measurement: association by literature curation

Genes (11):
- SUGT1 (SGT1 assembly cochaperone of MIS12 kinetochore complex)
- POGZ (pogo transposable element derived with ZNF domain)
- CENPC (centromere protein C)
- CENPW (centromere protein W)
- MIS12 (MIS12 kinetochore complex component)
- KNTC1 (kinetochore associated 1)
- CENPT (centromere protein T)
- CENPE (centromere protein E)
- CENPA (centromere protein A)
- DLGAP5 (DLG associated protein 5)
- CENPF (centromere protein F)
